# WP_BETA_GLOBIN_GENE_EXPRESSION_REGULATION

Organism: Homo sapiens
Source: MSigDB 2026.2.Hs, WikiPathways

Beta globin gene expression regulation

Members (24):
BCL11A, CHD3, DNMT1, GATA1, GATAD2B, HBB, HBD, HBE1, HBG1, HBG2, HDAC1, HDAC2, KDM1A, KLF1, LDB1, LMO2, MTA2, MYB, NR2C1, NR2C2, PPARGC1A, TAL1, ZBTB7A, ZFPM1

Exact source: WP5606
